Organism: Homo sapiens
Source: KEA3, BioGRID 2021 library
Content: binding partners from BioGRID

Interacting proteins (35):
- ARAF (A-Raf proto-oncogene, serine/threonine kinase)
- BAG3 (BAG cochaperone 3)
- CDC37 (cell division cycle 37, HSP90 cochaperone)
- COQ8A (coenzyme Q8A)
- FASTKD5 (FASTK mitochondrial RNA regulator 5)
- HSP90AA1 (heat shock protein 90 alpha family class A member 1)
- IL1R1 (interleukin 1 receptor type 1)
- IQCB1 (IQ motif containing B1)
- IQSEC1 (IQ motif and Sec7 domain ArfGEF 1)
- IRAK1 (interleukin 1 receptor associated kinase 1)
- IRAK3 (interleukin 1 receptor associated kinase 3)
- IRAK4 (interleukin 1 receptor associated kinase 4)
- MME (membrane metalloendopeptidase)
- MYD88 (MYD88 innate immune signal transduction adaptor)
- N4BP2L2 (NEDD4 binding protein 2 like 2)
- PELI1 (pellino E3 ubiquitin protein ligase 1)
- PELI2 (pellino E3 ubiquitin protein ligase family member 2)
- PELI3 (pellino E3 ubiquitin protein ligase family member 3)
- PSEN1 (presenilin 1)
- SARM1 (sterile alpha and TIR motif containing 1)
- SESTD1 (SEC14 and spectrin domain containing 1)
- SNRNP200 (small nuclear ribonucleoprotein U5 subunit 200)
- STT3A (STT3 oligosaccharyltransferase complex catalytic subunit A)
- TARDBP (TAR DNA binding protein)
- TIRAP (TIR domain containing adaptor protein)
- TLR3 (toll like receptor 3)
- TNFAIP3 (TNF alpha induced protein 3)
- TNFSF9 (TNF superfamily member 9)
- TOLLIP (toll interacting protein)
- TRAF6 (TNF receptor associated factor 6)
- TRIM25 (tripartite motif containing 25)
- TUBA4A (tubulin alpha 4a)
- YTHDF1 (YTH N6-methyladenosine RNA binding protein F1)
- ZC3H12A (zinc finger CCCH-type containing 12A)
- ZC3H12C (zinc finger CCCH-type containing 12C)

Kinase: IRAK2 (interleukin 1 receptor associated kinase 2)
